Organism: Macaca mulatta
Source: Gene Ontology annotations
Aspect: molecular function
Evidence codes: IEA electronic annotation

Genes annotated directly: enables, IEA (4):
- SULT2A1 (sulfotransferase family 2A member 1)
- UST (uronyl 2-sulfotransferase)
- CHST15 (carbohydrate sulfotransferase 15)
- SULT1C3 (sulfotransferase family 1C member 3)

GO term: 3'-phosphoadenosine 5'-phosphosulfate binding
Binding to 3'-phosphoadenosine 5'-phosphosulfate (PAPS), a naturally occurring mixed anhydride. It is an intermediate in the formation of a variety of sulfo compounds in biological systems.
Identifier: GO:0050656
Synonyms: 3'-phosphoadenosine 5'-phosphosulphate binding; 3'-phosphoadenylyl-sulfate binding; adenosine 3'-phosphate 5'-phosphosulfate binding; PAPS binding; phosphoadenosine phosphosulfate binding
Parent terms: is a adenyl ribonucleotide binding; is a anion binding; is a sulfur compound binding
